Organism: Homo sapiens
Source: Enrichr library GO Biological Process 2026
Set type: genes annotated to a Gene Ontology biological process
Resource: http://www.geneontology.org/

Genes (49):
- RPL11 (ribosomal protein L11)
- RPL35A (ribosomal protein L35a)
- SDAD1 (SDA1 domain containing 1)
- MRTO4 (MRT4 homolog, ribosome maturation factor)
- AFG2B (AAA ATPase AFG2B)
- NOP53 (NOP53 ribosome biogenesis factor)
- MRM2 (mitochondrial rRNA methyltransferase 2)
- RPL5 (ribosomal protein L5)
- NOC2L (NOC2 like nucleolar associated transcriptional repressor)
- NSA2 (NSA2 ribosome biogenesis factor)
- AIRIM (AFG2 interacting ribosome maturation factor)
- RSL24D1 (ribosomal L24 domain containing 1)
- MALSU1 (mitochondrial assembly of ribosomal large subunit 1)
- ZNF622 (zinc finger protein 622)
- RPL26 (ribosomal protein L26)
- PES1 (pescadillo ribosomal biogenesis factor 1)
- TRMT112 (tRNA methyltransferase activator subunit 11-2)
- RPL14 (ribosomal protein L14)
- EIF6 (eukaryotic translation initiation factor 6)
- NVL (nuclear VCP like)
- TMA16 (translation machinery associated 16 homolog)
- DDX55 (DEAD-box helicase 55)
- RPF2 (ribosome production factor 2 homolog)
- GTPBP4 (GTP binding protein 4)
- NOP2 (NOP2 nucleolar protein)
- WDR12 (WD repeat domain 12)
- MAK16 (MAK16 homolog)
- NIP7 (nucleolar pre-rRNA processing protein NIP7)
- LTO1 (LTO1 maturation factor of ABCE1)
- MDN1 (midasin AAA ATPase 1)
- WDR74 (WD repeat domain 74)
- PAK1IP1 (PAK1 interacting protein 1)
- RPF1 (ribosome production factor 1 homolog)
- RRP15 (ribosomal RNA processing 15 homolog)
- SURF6 (surfeit 6)
- AFG2A (AAA ATPase AFG2A)
- HEATR3 (HEAT repeat containing 3)
- RPL10L (ribosomal protein L10 like)
- RPL7 (ribosomal protein L7)
- EBNA1BP2 (EBNA1 binding protein 2)
- RRS1 (regulator of ribosome synthesis 1)
- NPM1 (nucleophosmin 1)
- BRIX1 (biogenesis of ribosomes BRX1)
- NOP16 (NOP16 nucleolar protein)
- GTF3A (general transcription factor IIIA)
- LAS1L (LAS1 like ribosome biogenesis factor)
- BOP1 (BOP1 ribosomal biogenesis factor)
- RPL7A (ribosomal protein L7a)
- CINP (cyclin dependent kinase 2 interacting protein)

Gene list: Ribosomal Large Subunit Biogenesis (GO:0042273)
